microRNA set: negative regulation of plasma cell differentiation (GO:1900099)
Species: Mus musculus
Database: miEAA, GO Annotations indirect mature

microRNAs (9):
- mmu-miR-127-3p
- mmu-miR-205-5p
- mmu-miR-26a-5p
- mmu-miR-3084-3p
- mmu-miR-34a-5p
- mmu-miR-34b-5p
- mmu-miR-34c-5p
- mmu-miR-712-5p
- mmu-miR-9-5p
